PlaR iModulon
Escherichia coli K-12 MG1655, iModulonDB, dataset precise1k

Regulator: PlaR and RpoE and Crp and IHF
Function: Plant-derived sugars transport and catabolism
Category: Uncharacterized
Overlap with the known regulon: precision 90%, recall 100%
Method: independent component analysis of an RNA expression compendium
Expression variance explained: 0.06%

Member genes:
- plaR (b3574): DNA-binding transcriptional repressor YiaJ [Transcription]
- yiaK (b3575): 2,3-diketo-L-gulonate reductase [Energy production and conversion]
- yiaL (b3576): DUF386 domain-containing protein YiaL [Carbohydrate transport and metabolism]
- yiaM (b3577): 2,3-diketo-L-gulonate:Na(+) symporter - membrane subunit [Carbohydrate transport and metabolism]
- yiaN (b3578): 2,3-diketo-L-gulonate:Na(+) symporter - membrane subunit [Inorganic ion transport and metabolism]
- yiaO (b3579): 2,3-diketo-L-gulonate:Na(+) symporter - periplasmic binding protein [Carbohydrate transport and metabolism]
- lyxK (b3580): L-xylulose kinase [Carbohydrate transport and metabolism]
- sgbH (b3581): 3-keto-L-gulonate-6-phosphate decarboxylase SgbH [Carbohydrate transport and metabolism]
- sgbU (b3582): putative L-xylulose 5-phosphate 3-epimerase [Carbohydrate transport and metabolism]
- sgbE (b3583): L-ribulose-5-phosphate 4-epimerase SgbE [Carbohydrate transport and metabolism]
